# regulation of developmental growth (GO:0048638)

Organism: Drosophila melanogaster
Source: FlyEnrichr library GO Biological Process 2018
Set type: genes annotated to a Gene Ontology biological process

Genes (75):
Cip4, spin, usp, atl, Rab8, Syn1, Syn2, HSPC300, pum, p53, kis, Syx4, hiw, Ns1, dysc, Pi3K92E, wts, Tsc1, WASp, Tbce, CaMKII, Gasp, Rok, cup, futsch,
sNPF-R, Dad, veli, hid, Cdc42, pico, Eps-15, RtGEF, Nsf2, Cyp6t3, Kat60, PICK1, Ilp8, wit, Pi4KIIIalpha, Pten, Ilp2, Nos, InR, foxo, Lgr3, wbl, metro, Cul2, obst-A,
Cdk5, tkv, Raf, pip, Fas2, TBPH, slo, nwk, brat, Myc, dally, Nf1, sNPF, kuz, Ras85D, chico, Ide, Cul5, shot, Git, dj-1beta, PIP5K59B, CASK, Akt, Hr4
